Disease: Epiretinal Membrane
Species: Homo sapiens
Database: DisGeNET, all sources
UMLS: C0339543
Class: Acquired Abnormality

Score 0.1 to 0.3 (5):
- APC (APC regulator of Wnt signaling pathway)
- HLA-A (major histocompatibility complex, class I, A)
- NF2 (NF2, moesin-ezrin-radixin like (MERLIN) tumor suppressor)
- PLXNA2 (plexin A2)
- TRNT1 (tRNA nucleotidyl transferase 1)

Score below 0.1, mostly text-mined (97):
- VEGFA (vascular endothelial growth factor A)
- ETV5 (ETS variant transcription factor 5)
- RPE (ribulose-5-phosphate-3-epimerase)
- AMD1 (adenosylmethionine decarboxylase 1)
- AMD1P2 (adenosylmethionine decarboxylase 1 pseudogene 2)
- CCN2 (cellular communication network factor 2)
- CUX1 (cut like homeobox 1)
- EDN1 (endothelin 1)
- FN1 (fibronectin 1)
- GFAP (glial fibrillary acidic protein)
- HCLS1 (hematopoietic cell-specific Lyn substrate 1)
- HGF (hepatocyte growth factor)
- IL2RB (interleukin 2 receptor subunit beta)
- IL6 (interleukin 6)
- VIT (vitrin)
- PTPRC (protein tyrosine phosphatase receptor type C)
- TCF3 (transcription factor 3)
- TNF (tumor necrosis factor)
- TNFRSF1B (TNF receptor superfamily member 1B)
- KHSRP (KH-type splicing regulatory protein)
- APLN (apelin)
- PSIP1 (PC4 and SRSF1 interacting protein 1)
- SIGLEC7 (sialic acid binding Ig like lectin 7)
- APLNR (apelin receptor)
- BDNF (brain derived neurotrophic factor)
- CALCR (calcitonin receptor)
- CALR (calreticulin)
- CAT (catalase)
- CD34 (CD34 molecule)
- EDNRB (endothelin receptor type B)
- EMP2 (epithelial membrane protein 2)
- EPO (erythropoietin)
- FANCF (FA complementation group F)
- FGF2 (fibroblast growth factor 2)
- GDNF (glial cell derived neurotrophic factor)
- GFRA1 (GDNF family receptor alpha 1)
- GFRA2 (GDNF family receptor alpha 2)
- GH1 (growth hormone 1)
- GLI1 (GLI family zinc finger 1)
- HMGB1 (high mobility group box 1)
- IFNG (interferon gamma)
- IGF1R (insulin like growth factor 1 receptor)
- IGFBP3 (insulin like growth factor binding protein 3)
- CCN1 (cellular communication network factor 1)
- IL17A (interleukin 17A)
- KCNMA1 (potassium calcium-activated channel subfamily M alpha 1)
- LGALS1 (galectin 1)
- MAP1B (microtubule associated protein 1B)
- MDM2 (MDM2 proto-oncogene)
- MET (MET proto-oncogene, receptor tyrosine kinase)
- MGP (matrix Gla protein)
- MYO7A (myosin VIIA)
- MYP2 (myopia 2 (high grade, autosomal dominant))
- NFKB1 (nuclear factor kappa B subunit 1)
- NGF (nerve growth factor)
- ABCB1 (ATP binding cassette subfamily B member 1)
- PIK3CA (phosphatidylinositol-4,5-bisphosphate 3-kinase catalytic subunit alpha)
- PIK3CB (phosphatidylinositol-4,5-bisphosphate 3-kinase catalytic subunit beta)
- PIK3CD (phosphatidylinositol-4,5-bisphosphate 3-kinase catalytic subunit delta)
- PIK3CG (phosphatidylinositol-4,5-bisphosphate 3-kinase catalytic subunit gamma)
- PLG (plasminogen)
- PML (PML nuclear body scaffold)
- PVR (PVR cell adhesion molecule)
- RELA (RELA proto-oncogene, NF-kB subunit)
- SLC6A8 (solute carrier family 6 member 8)
- SMN1 (survival of motor neuron 1, telomeric)
- SMN2 (survival of motor neuron 2, centromeric)
- SNAI1 (snail family transcriptional repressor 1)
- SORL1 (sortilin related receptor 1)
- SOX2 (SRY-box transcription factor 2)
- SP1 (Sp1 transcription factor)
- SPARC (secreted protein acidic and cysteine rich)
- SYT1 (synaptotagmin 1)
- TGFB1 (transforming growth factor beta 1)
- TGFB2 (transforming growth factor beta 2)
- THBS1 (thrombospondin 1)
- TIMP1 (TIMP metallopeptidase inhibitor 1)
- TIMP3 (TIMP metallopeptidase inhibitor 3)
- TP53BP2 (tumor protein p53 binding protein 2)
- UPP1 (uridine phosphorylase 1)
- USP9X (ubiquitin specific peptidase 9 X-linked)
- PPM1D (protein phosphatase, Mg2+/Mn2+ dependent 1D)
- TNFSF10 (TNF superfamily member 10)
- TNFRSF10A (TNF receptor superfamily member 10a)
- POSTN (periostin)
- MMRN1 (multimerin 1)
- KCNIP3 (potassium voltage-gated channel interacting protein 3)
- PLXDC1 (plexin domain containing 1)
- GORASP1 (golgi reassembly stacking protein 1)
- WNK1 (WNK lysine deficient protein kinase 1)
- NAA15 (N-alpha-acetyltransferase 15, NatA auxiliary subunit)
- NLRP3 (NLR family pyrin domain containing 3)
- UPRT (uracil phosphoribosyltransferase homolog)
- MALAT1 (metastasis associated lung adenocarcinoma transcript 1)
- MIR142 (microRNA 142)
- MIR19B1 (microRNA 19b-1)
- MIR29A (microRNA 29a)
